Organism: Rattus norvegicus
Source: Rat Genome Database disease ontology annotations
Evidence codes: ISO sequence orthology

Genes annotated directly (1):
- Gnaq (G protein subunit alpha q): ISO from ClinVar PMID:19936769

Disease: meningeal melanocytoma
A central nervous system benign neoplasm that is characterized as diffuse or multifocal proliferation of uniform nevoid polygonal cells in the leptomeninges.
Identifier: DOID:5900
Synonyms: leptomeningeal melanocytoma; melanocytoma of meninges
Parent terms: is a central nervous system benign neoplasm; is a central nervous system melanocytic neoplasm
